abolished protein localization to cell cortex, with protein mislocalized to vacuole, during vegetative growth
Schizosaccharomyces pombe, PomBase single-locus phenotype annotations

A cell phenotype observed in the vegetative growth phase of the life cycle in which the localization of a protein to the cell cortex is abolished, and the protein is present in the vacuole instead.

Identifier: FYPO:0005515
Synonyms: abolished protein localisation to cell cortex, with protein mislocalised to vacuole, during vegetative growth; protein localization to cell cortex abolished, with protein mislocalized to vacuole, during vegetative growth; protein mislocalized from cortical regions to vacuole during vegetative growth; protein mislocalized to vacuoles from cortical region during vegetative growth
Parent terms: is a abolished protein localization to cell cortex, with protein mislocalized to cytoplasm, during vegetative growth; is a protein mislocalized to vacuole

Genes whose perturbation gives this phenotype (2):
- apl1 (AP-2 adaptor complex subunit Apl1): apl1delta (deletion, microscopy) PMID:26749213
- apl3 (AP-2 adaptor complex subunit Alp3): apl3delta (deletion, microscopy) PMID:26749213
